Organism: Sus scrofa
Source: Gene Ontology annotations
Aspect: molecular function
Evidence codes: IBA biological aspect of ancestor; IEA electronic annotation

Genes annotated directly (1):
- PADI4: enables, IBA; IEA

Further genes annotated to more specific terms (1):
PADI2

GO term: histone arginine deiminase activity
Catalysis of the reaction: H2O + histone 3 L-arginyl = histone 3 L-citrullyl + NH4+, resulting in histone citrullination.
Identifier: GO:0140794
Synonyms: histone-arginine deiminase activity
Parent terms: is a protein-arginine deiminase activity; is a histone modifying activity
Child terms with annotated genes: histone H3 arginine deiminase activity (2)
